ceramide metabolic process (GO:0006672)
Caenorhabditis elegans, WormEnrichr library GO Biological Process AutoRIF

Set type: genes linked to the term through PubMed papers that mention both

Genes (31):
- age-1 (Phosphatidylinositol 3-kinase age-1)
- ajm-1 (Apical junction molecule;Apical junction molecule ajm-1)
- alfa-1 (ALS/FTD Associated gene homolog)
- algn-8 (Dolichyl pyrophosphate Glc1Man9GlcNAc2 alpha-1,3-glucosyltransferase)
- asm-3 (Putative sphingomyelin phosphodiesterase asm-3;Sphingomyelin phosphodiesterase)
- cdc-42 (Cell division control protein 42 homolog)
- ced-9 (Apoptosis regulator ced-9)
- cgt-1 (Ceramide glucosyltransferase 1)
- cgt-2 (Ceramide glucosyltransferase 2)
- cgt-3 (Ceramide glucosyltransferase 3)
- che-14 (SSD domain-containing protein)
- crp-1 (Cdc-42 Related Protein)
- cyp-13A12 (Cytochrome P450)
- cyp-25A1 (Cytochrome P450)
- cyp-33C8 (CYtochrome P450 family)
- daf-16 (Forkhead box protein O)
- daf-18 (Phosphatidylinositol 3,4,5-trisphosphate 3-phosphatase and dual-specificity protein phosphatase daf-18)
- daf-2 (Insulin-like receptor subunit beta;Protein kinase domain-containing protein;receptor protein-tyrosine kinase)
- egl-1 (Programmed cell death activator egl-1)
- hyl-1 (Ceramide synthase hyl-1;TLC domain-containing protein)
- hyl-2 (Ceramide synthase hyl-2)
- ifb-2 (Intermediate filament protein ifb-2)
- lagr-1 (putative ceramide synthase lagr-1)
- let-767 (Very-long-chain 3-oxooacyl-coA reductase let-767)
- pha-4 (Defective pharyngeal development protein 4)
- rrf-1 (RNA-directed RNA polymerase)
- skn-1 (BZIP domain-containing protein;Protein skinhead-1)
- ugt-18 (UDP-glucuronosyltransferase)
- ugt-19 (glucuronosyltransferase)
- ugt-41 (glucuronosyltransferase)
- ugt-63 (glucuronosyltransferase)
